Stromal cells, Embryoid body
Homo sapiens, singleCellBase

Papers: Single-Cell RNA Sequencing of Human Embryonic Stem Cell Differentiation Delineates Adverse Effects of Nicotine on Embryonic Development
Tissue: Embryoid body

Markers, PMID 30827876 (2):
COL2A1 SFRP2
